Organism: Mus musculus
Source: MSigDB 2026.2.Mm, GO molecular function

Members (11):
Pfdn4, Timm9, Pfdn1, Ttc1, Aip, Pfdn5, Timm10, Pfdn2, Vbp1, Dnajb11, Pfdn6

Gene set: GOMF_UNFOLDED_PROTEIN_HOLDASE_ACTIVITY
unfolded protein holdase activity
Exact source: GO:0140309
